GOBP_ANTIMICROBIAL_PEPTIDE_PRODUCTION
Homo sapiens, MSigDB 2026.2.Hs, GO biological process

antimicrobial peptide production

Exact source: GO:0002775

Members (8):
ELANE, IL17A, IL17F, PGC, KLK3, KLK7, SPINK5, KLK5
